Organism: Homo sapiens
Source: Enrichr library DisGeNET
Set type: genes associated with a disease
Resource: https://www.disgenet.org

Genes (57):
- UGT2B7 (UDP glucuronosyltransferase family 2 member B7)
- TP53 (tumor protein p53)
- SDHB (succinate dehydrogenase complex iron sulfur subunit B)
- CHRNB2 (cholinergic receptor nicotinic beta 2 subunit)
- HTR3A (5-hydroxytryptamine receptor 3A)
- SLC7A7 (solute carrier family 7 member 7)
- OPRM1 (opioid receptor mu 1)
- ETFA (electron transfer flavoprotein subunit alpha)
- TYMP (thymidine phosphorylase)
- SLC17A5 (solute carrier family 17 member 5)
- HRAS (HRas proto-oncogene, GTPase)
- DHDDS (dehydrodolichyl diphosphate synthase subunit)
- TMEM127 (transmembrane protein 127)
- TNFRSF10A (TNF receptor superfamily member 10a)
- TRAP1 (TNF receptor associated protein 1)
- HMBS (hydroxymethylbilane synthase)
- HTR3B (5-hydroxytryptamine receptor 3B)
- RRM2B (ribonucleotide reductase regulatory TP53 inducible subunit M2B)
- SLC1A3 (solute carrier family 1 member 3)
- ALDH2 (aldehyde dehydrogenase 2 family member)
- MAX (MYC associated transcriptional regulator X)
- GPT (glutamic--pyruvic transaminase)
- IFNG (interferon gamma)
- CYP2D6 (cytochrome P450 family 2 subfamily D member 6 (gene/pseudogene))
- ACAD9 (acyl-CoA dehydrogenase family member 9)
- SDHA (succinate dehydrogenase complex flavoprotein subunit A)
- VHL (von Hippel-Lindau tumor suppressor)
- LPL (lipoprotein lipase)
- NT5C (5', 3'-nucleotidase, cytosolic)
- SDHAF2 (succinate dehydrogenase complex assembly factor 2)
- CNR1 (cannabinoid receptor 1)
- UGT1A1 (UDP glucuronosyltransferase family 1 member A1)
- SDHC (succinate dehydrogenase complex subunit C)
- ALDOB (aldolase, fructose-bisphosphate B)
- ADH1B (alcohol dehydrogenase 1B (class I), beta polypeptide)
- KIF1B (kinesin family member 1B)
- SDHD (succinate dehydrogenase complex subunit D)
- SAA1 (serum amyloid A1)
- SERPING1 (serpin family G member 1)
- ETFDH (electron transfer flavoprotein dehydrogenase)
- SRY (sex determining region Y)
- ETFB (electron transfer flavoprotein subunit beta)
- SLC6A4 (solute carrier family 6 member 4)
- POLG (DNA polymerase gamma, catalytic subunit)
- IFNA2 (interferon alpha 2)
- ABCB1 (ATP binding cassette subfamily B member 1)
- GSTM1 (glutathione S-transferase mu 1)
- POMC (proopiomelanocortin)
- DRD2 (dopamine receptor D2)
- FSHR (follicle stimulating hormone receptor)
- OR2AG1 (olfactory receptor family 2 subfamily AG member 1)
- MDH2 (malate dehydrogenase 2)
- TNF (tumor necrosis factor)
- RET (ret proto-oncogene)
- GLA (galactosidase alpha)
- FH (fumarate hydratase)
- CHPT1 (choline phosphotransferase 1)

Gene set: Nausea
